# Drug Allergy

Organism: Homo sapiens
Source: DisGeNET, curated associations
Class: Pathologic Function

Associated genes (35):
- NAT2 (N-acetyltransferase 2): score 0.30; CTD; 3 papers
- ADORA1 (adenosine A1 receptor): score 0.30; CTD; 1 papers
- ADORA2A (adenosine A2a receptor): score 0.30; CTD; 1 papers
- FASLG (Fas ligand): score 0.30; CTD; 1 papers
- ABCC2 (ATP binding cassette subfamily C member 2): score 0.30; CTD; 1 papers
- CYP2C9 (cytochrome P450 family 2 subfamily C member 9): score 0.30; CTD; 1 papers
- ACE (angiotensin I converting enzyme): score 0.30; CTD; 1 papers
- FCER1A (Fc epsilon receptor Ia): score 0.30; CTD; 2 papers
- MS4A2 (membrane spanning 4-domains A2): score 0.30; CTD; 3 papers
- FCER1G (Fc epsilon receptor Ig): score 0.30; CTD; 2 papers
- GSTM1 (glutathione S-transferase mu 1): score 0.30; CTD; 1 papers
- GSTP1 (glutathione S-transferase pi 1): score 0.30; CTD; 1 papers
- GZMB (granzyme B): score 0.30; CTD; 1 papers
- HLA-B (major histocompatibility complex, class I, B): score 0.30; CTD; 4 papers
- HLA-DRB1 (major histocompatibility complex, class II, DR beta 1): score 0.30; CTD; 1 papers
- HNMT (histamine N-methyltransferase): score 0.30; CTD; 1 papers
- HSPA1A (heat shock protein family A (Hsp70) member 1A): score 0.30; CTD; 1 papers
- HSPA1L (heat shock protein family A (Hsp70) member 1 like): score 0.30; CTD; 1 papers
- IL4 (interleukin 4): score 0.30; CTD; 2 papers
- IL10 (interleukin 10): score 0.30; CTD; 2 papers
- IL13 (interleukin 13): score 0.30; CTD; 1 papers
- LTC4S (leukotriene C4 synthase): score 0.30; CTD; 1 papers
- MLN (motilin): score 0.30; CTD; 1 papers
- PTGER3 (prostaglandin E receptor 3): score 0.30; CTD; 1 papers
- PTGS1 (prostaglandin-endoperoxide synthase 1): score 0.30; CTD; 1 papers
- CCL11 (C-C motif chemokine ligand 11): score 0.30; CTD; 1 papers
- CCL24 (C-C motif chemokine ligand 24): score 0.30; CTD; 1 papers
- TAC1 (tachykinin precursor 1): score 0.30; CTD; 1 papers
- TBXAS1 (thromboxane A synthase 1): score 0.30; CTD; 1 papers
- TNF (tumor necrosis factor): score 0.30; CTD; 2 papers
- TNFRSF10A (TNF receptor superfamily member 10a): score 0.30; CTD; 1 papers
- POSTN (periostin): score 0.30; CTD; 1 papers
- CYSLTR1 (cysteinyl leukotriene receptor 1): score 0.30; CTD; 1 papers
- CYSLTR2 (cysteinyl leukotriene receptor 2): score 0.30; CTD; 1 papers
- NLRP3 (NLR family pyrin domain containing 3): score 0.30; CTD; 1 papers

UMLS: C0013182
